Organism: Aspergillus nidulans FGSC A4
Source: Gene Ontology annotations
Aspect: biological process
Evidence codes: IMP mutant phenotype

Genes annotated directly (3):
- ANIA_03065 (calmodulin-dependent protein kinase cmkB): acts upstream of or within, IMP PMID:10988293
- ANIA_08827 (protein cmkC): acts upstream of or within, IMP PMID:10988293
- ANIA_00664 (protein plcA): acts upstream of or within, IMP PMID:21770720

Further genes annotated to more specific terms (27):
ANIA_00103, ANIA_00696, ANIA_00808, ANIA_01545, ANIA_02439, ANIA_02511, ANIA_02927, ANIA_03450, ANIA_03927, ANIA_03946, ANIA_04085, ANIA_04735, ANIA_05494, ANIA_05495, ANIA_05516, ANIA_05717, ANIA_05815, ANIA_08002, ANIA_08013, ANIA_09435, ANIA_10088, ANIA_10394, bimG, hosA, nimA,
nimT, skpA

GO term: regulation of nuclear division
Any process that modulates the frequency, rate or extent of nuclear division, the partitioning of the nucleus and its genetic information.
Identifier: GO:0051783
Parent terms: is a regulation of organelle organization
Regulates: regulates nuclear division
Child terms with annotated genes: regulation of mitotic nuclear division (22); regulation of meiotic nuclear division (6); negative regulation of nuclear division (14); positive regulation of nuclear division (10)
